Pathway: Ion Channel and Phorbal Esters Signaling Pathway
Species: Rattus norvegicus
Database: SMPDB, Enrichment Map gene sets
Identifier: SMP0120969
Note: members projected from human orthologs

Genes (5):
P2ry2, Plcg1, Prkca, Prkcb, Ptk2b
